microRNA: hsa-miR-1297
Species: Homo sapiens
Database: ENCORI (starBase), predicted sites supported by Argonaute CLIP-seq

Targets (1697):
AAK1, ABAT, ABCA1, ABCC2, ABCE1, ABHD2, ABI2, ABL2, ABLIM3, AC005520.1, AC005702.1, AC012184.2, AC019117.1, AC020907.6, AC092329.3, AC093884.1, AC104452.1, AC106886.5, AC108488.2, AC118553.2, AC132217.2, AC244197.3, ACADM, ACAP2, ACBD5,
ACER3, ACP1, ACSL1, ACSL3, ACSL4, ACTB, ACTR2, ACVR2B, ADAM10, ADAM12, ADAM17, ADAM19, ADAM9, ADAMTS5, ADARB1, ADAT1, ADCY6, ADGRF5, ADGRL1, ADIPOR1, ADIPOR2, ADM, ADNP2, ADRB2, AFDN,
AFF3, AGFG1, AGPAT3, AGPAT5, AHCTF1, AHNAK, AHR, AK3, AKAP11, AKAP13, AKIRIN1, AKR7A2, AKT1, AL031708.1, AL049629.2, AL096711.2, AL135905.2, AL139260.3, AL353671.1, AL358113.1, AL358472.7, AL365205.1, AL445685.3, ALDH1A1, ALDH5A1,
ALS2, AMD1, AMOTL2, ANGEL1, ANK2, ANKIB1, ANKRD10, ANKRD11, ANKRD17, ANKRD49, ANKRD50, ANKRD52, ANKS1A, ANOS1, AP001273.2, AP001931.2, AP1S3, AP2B1, API5, APOLD1, APP, APPL1, ARF1, ARF6, ARFGEF1,
ARHGAP12, ARHGAP17, ARHGAP21, ARHGAP29, ARHGAP31, ARHGEF12, ARID2, ARID3A, ARK2N, ARL1, ARL4A, ARL5A, ARL5B, ARL6IP1, ARL6IP6, ARPC3, ARPP19, ARPP21, ASAP1, ASB3, ASCC3, ATAD2, ATAD2B, ATE1, ATF1,
ATF2, ATG12, ATG16L1, ATG2B, ATL3, ATM, ATP11C, ATP1A2, ATP6V1A, ATP9A, ATPAF1, ATRNL1, ATRX, ATXN2, ATXN2L, ATXN3, AVL9, B3GALNT1, B3GALNT2, B3GNT2, B3GNT5, B4GALT1, BABAM2, BAG4, BARD1,
BAX, BAZ2B, BBX, BCAT1, BCL10, BCL11A, BCL6, BCL7B, BCLAF1, BEND4, BEND7, BFAR, BHLHE40, BHMT2, BICRAL, BID, BIRC6, BLOC1S2, BLTP3A, BMAL2, BMP2K, BMPR2, BNIP1, BNIP2, BNIP3L,
BOD1, BPNT2, BRCA1, BRF1, BRWD1, BSDC1, BTBD7, BTG1, BTG3, BYSL, BZW1, C18orf54, C19orf12, C1orf115, C1S, C2CD2, C2CD2L, C2CD5, C3orf52, C5orf22, C5orf24, C6orf120, C8orf33, C9orf40, CA2,
CACNA2D1, CACNB4, CALD1, CALM1, CALU, CAMK2D, CAMSAP1, CAMSAP2, CANT1, CANX, CAP1, CAPRIN1, CAPZA1, CAPZA2, CARM1, CARMIL1, CARNMT1, CASTOR2, CASZ1, CBFA2T2, CCDC117, CCDC14, CCDC186, CCDC28A, CCDC43,
CCDC6, CCN2, CCND2, CCNE1, CCNJ, CCNJL, CCNL2, CCNY, CCPG1, CCSER2, CD164, CD200, CD2AP, CD47, CD59, CD93, CDC14A, CDC23, CDC27, CDC37L1, CDC42EP3, CDC42SE2, CDC50A, CDC6, CDCA7L,
CDH11, CDH13, CDH2, CDIPT, CDK12, CDK13, CDK2AP1, CDK5R1, CDK6, CDK8, CDKN1C, CDKN3, CDR2L, CDRT4, CDS1, CDV3, CEBPG, CECR2, CELF1, CELF2, CELSR1, CEMIP2, CENPQ, CEP170, CEP290,
CEP350, CEP55, CEP85L, CERS6, CFD, CFL2, CH25H, CHAC1, CHAF1A, CHD1, CHD2, CHD5, CHD6, CHERP, CHFR, CHIC1, CHORDC1, CHP1, CHST2, CHSY1, CIPC, CKAP2, CKS2, CLASP2, CLDN1,
CLDN3, CLDND1, CLIC5, CLNS1A, CLTC, CMIP, CNEP1R1, CNOT12, CNOT4, COA6, COA7, COL12A1, COL19A1, COL1A2, COL4A1, COL4A2, COL4A5, COMMD8, COPS2, CORO1C, COX20, COX5A, COX6A1, COX7A2L, COXFA4,
CPD, CPEB2, CPEB3, CPEB4, CPED1, CPLX2, CPSF7, CRADD, CRAMP1, CREBBP, CREBL2, CREBRF, CREBZF, CRIM1, CRY2, CSDE1, CSPP1, CSRNP2, CSRP1, CSTF2, CTDSP2, CTDSPL, CTH, CTNND1, CTSB,
CTSL, CTSZ, CUL4B, CWC25, CXADR, CYB5B, CYFIP1, CYP20A1, CYP2S1, CYRIB, CYSTM1, DAG1, DARS2, DCAF10, DCAF12, DCAF16, DCAF7, DCAF8, DCBLD1, DCBLD2, DCP2, DCTN4, DCTN5, DCUN1D4, DDAH1,
DDHD2, DDIT4, DDX17, DDX19A, DDX19B, DDX20, DDX3X, DDX3Y, DDX47, DDX55, DDX6, DEGS1, DENND1B, DENND5B, DEPDC1B, DERL2, DFFA, DGCR2, DGKH, DHCR24, DHFR, DHX36, DICER1, DIMT1, DLG5,
DMTF1, DNAAF10, DNAAF9, DNAJA2, DNAJB5, DNAJB6, DNAL1, DNASE2, DNM1, DNMBP, DOCK4, DOCK5, DOCK9, DPP8, DPY19L1, DPYSL2, DRAM1, DSC2, DST, DSTYK, DTD2, DTX3L, DUSP12, DUSP3, DYNC1I1,
DZIP3, E2F3, E2F7, EAF1, ECHDC2, ECPAS, EDEM1, EDEM3, EDRF1, EEF2, EFCAB14, EFEMP1, EFR3A, EFTUD2, EGR1, EHD1, EHD3, EHF, EID1, EID2, EIF1AX, EIF1B, EIF2AK2, EIF2AK3, EIF2S1,
EIF3A, EIF4E, EIF4G2, EIF5, ELAVL2, ELF4, ELL2, ELOVL4, EMC10, ENDOD1, ENG, ENPP4, ENPP5, EP300, EP400, EPAS1, EPB41L2, EPB41L3, EPC1, EPC2, EPHA2, EPHB2, EPM2AIP1, EPS15, EPSTI1,
ERAP1, ERBB3, ERCC6, EREG, ERGIC1, ERLIN1, ERO1A, ERO1B, ESR1, ETF1, ETNK1, ETS1, EXOC5, EYA3, EZR, FADS2, FAF2, FAM107B, FAM120A, FAM171B, FAM199X, FAM217B, FAM222B, FAM3C, FAM53C,
FAM8A1, FANCF, FAR1, FASTK, FAT1, FBLN2, FBXL18, FBXL19, FBXL3, FBXO10, FBXO11, FBXO28, FBXO45, FBXW2, FBXW7, FCF1, FEM1C, FEN1, FERMT2, FGF2, FGFR1OP2, FHIP1A, FHIP2A, FHL2, FIGN,
FKTN, FLRT2, FLVCR1, FMNL2, FN1, FNBP1L, FNDC3B, FNIP1, FNIP2, FOSL2, FOXJ3, FOXK2, FRAT2, FRMD4B, FRS2, FUBP1, FXYD3, FZD4, FZD6, G3BP2, G6PD, GAB1, GABRB3, GABRG2, GALNT1,
GALNT10, GALNT3, GAN, GAPVD1, GASK1B, GATA4, GATM, GBP3, GCC2, GCLC, GCNT3, GDA, GDAP1, GDE1, GET1, GFM1, GFOD1, GFPT1, GGA3, GGCT, GIMAP8, GK5, GLDN, GLS, GLUL,
GMDS, GMEB1, GMFB, GNA13, GNB1, GNB4, GNG11, GNPNAT1, GNPTAB, GOLGA3, GOLGB1, GOLM1, GOSR2, GPALPP1, GPAM, GPD2, GPR137B, GPR161, GPX8, GRB10, GREB1, GREB1L, GRHL3, GRIN2A, GRK2,
GRK3, GRPEL1, GRPEL2, GRSF1, GSE1, GSK3B, GSR, GTF2A1, GTF3C2, GTPBP8, H3-3B, H3-5, HAS2, HAUS8, HDAC4, HDDC3, HEATR5A, HECA, HECTD1, HECTD2, HECTD3, HECTD4, HEG1, HELLS, HELZ,
HGF, HHEX, HIPK1, HIPK2, HMG20A, HMGA1, HMGA2, HMGN1, HNRNPA0, HNRNPA2B1, HNRNPC, HNRNPU, HNRNPUL1, HOMER1, HOOK3, HOXA5, HOXA9, HOXD1, HP1BP3, HS2ST1, HS3ST3B1, HS6ST2, HSD17B4, HSP90AA1, HSPA13,
HSPA4L, HSPA8, HSPA9, HTATIP2, HTD2, HTR2A, HUWE1, IAH1, IARS1, IBTK, ICE1, ICMT, ID3, IDI1, IDS, IGF1, IGF1R, IGF2, IGFBP1, IGFBP3, IL13RA1, IL24, IL6ST, INHBB, INPP5B,
INSIG1, INTS2, INTS6L, IPO7, IPO9, IPPK, IQGAP1, IREB2, IRF2BP2, IRF4, IRS2, IRX2, ITFG1, ITGA11, ITGA3, ITGA4, ITGA5, ITGA6, ITGAV, ITGB1, ITGB8, ITPR1, ITPRID2, ITPRIP, ITSN2,
JAG1, JAK1, JARID2, JOSD1, JPT1, JUN, KATNBL1, KAZN, KBTBD8, KCMF1, KCNAB1, KCNE4, KCNJ2, KCNK1, KCNQ4, KCTD12, KDM6A, KHNYN, KIAA0232, KIAA0408, KIAA2013, KIF3A, KIF3B, KIF5C, KIFBP,
KITLG, KLF10, KLF11, KLF4, KLF5, KLF9, KLHDC10, KLHL13, KLHL15, KLHL2, KLHL20, KLHL24, KLHL28, KLHL3, KLHL42, KLHL5, KLHL8, KMT2C, KMT2D, KPNA1, KPNA2, KPNA3, KPNA6, KPNB1, KRAS,
L2HGDH, LAMB3, LAMTOR3, LANCL1, LAP3, LARP1, LARP4, LARP4B, LASP1, LCOR, LDLR, LEMD2, LEPROTL1, LGR4, LHFPL2, LIFR, LIMS1, LIN28B, LMAN1, LMBR1, LMBRD2, LMO4, LNPEP, LNPK, LNX2,
LONP2, LOX, LOXL2, LPAR3, LPGAT1, LPP, LRATD1, LRCH1, LRP12, LSM11, LSM12, LTBP1, LYPD1, LYRM2, LYRM7, MAB21L1, MACF1, MACIR, MAD2L1, MAGOHB, MAML1, MAN2A1, MAP1B, MAP2, MAP3K20,
MAP3K7, MAP3K8, MAP3K9, MAP4K4, MAPK1IP1L, MAPRE2, MAT2A, MAT2B, MATR3, MAZ, MCC, MCFD2, MCL1, MDM2, MDN1, MED13, MED13L, MED17, MED28, MED29, MED6, MEGF9, MESD, MET, METAP1,
METAP2, MEX3B, MEX3C, MFAP3, MFHAS1, MGA, MGAT4A, MGST1, MIB1, MICAL3, MIER1, MIER3, MIGA1, MIMS1, MINDY2, MINPP1, MKLN1, MKNK2, MKRN1, MLEC, MLF2, MLLT10, MMD, MMP14, MMP15,
MMP16, MMS22L, MNX1, MOB1A, MOB1B, MON2, MOSPD2, MPEG1, MPHOSPH9, MPRIP, MRAS, MREG, MRPL19, MRPL35, MRPL42, MRPL44, MRPS25, MRPS6, MRTFB, MSL1, MSMO1, MSRB2, MTA1, MTAP, MTARC1,
MTDH, MTF2, MTMR1, MTMR12, MTMR4, MTPN, MTR, MTTP, MTUS1, MTX2, MYCBP, MYD88, MYH10, MYLIP, MYO9A, MYO9B, MYORG, MYPOP, MYT1L, N4BP1, NAA15, NAA25, NAA30, NAB1, NABP1,
NACC1, NACC2, NAF1, NAMPT, NAP1L5, NAPB, NAT9, NCEH1, NCLN, NCR3LG1, NDFIP2, NDST1, NEBL, NECAB1, NECAP1, NEDD4L, NEK6, NEMF, NEMP1, NEXMIF, NF1, NFAT5, NFYB, NHSL1, NICN1,
NID1, NIN, NIP7, NIPA1, NIPAL3, NLGN2, NLK, NNT, NOB1, NPTXR, NR1D2, NRARP, NRAS, NRIP1, NRP2, NSD2, NSD3, NSMCE3, NT5DC3, NT5E, NTAQ1, NTN4, NUAK1, NUAK2, NUCKS1,
NUDT16, NUDT19, NUFIP2, NUMBL, NUP153, NUP210, NUP58, NUP62, NUS1, NXPE3, OAF, OAS2, OCIAD1, OGT, OLA1, ONECUT2, ORC6, OSBPL11, OSBPL2, OSGIN2, OTUD1, OTUD3, OTUD4, OTUD6B, OTUD7B,
OXNAD1, P2RY1, P3H4, PACC1, PACSIN3, PAFAH1B1, PAK1, PAK2, PALLD, PALS1, PAN3, PAPOLA, PAQR8, PARP14, PATJ, PATL1, PATZ1, PAWR, PAX6, PCDH18, PCGF3, PCK1, PCK2, PCNA, PDCD10,
PDE10A, PDE12, PDE4B, PDE7A, PDHB, PDHX, PDIA6, PDIK1L, PDLIM5, PDS5A, PDXK, PEDS1, PELI2, PEX13, PFKFB4, PFN2, PGAP6, PGM2L1, PGRMC2, PHACTR2, PHAF1, PHF20L1, PHF21A, PHF23, PHF6,
PHLDA1, PHTF2, PI4K2B, PIAS1, PIGU, PIK3AP1, PIK3C2A, PIK3C3, PIK3R3, PIKFYVE, PIM1, PIM3, PINK1, PINX1, PIP4P2, PISD, PJA2, PKD2, PKNOX1, PLAG1, PLCB1, PLEKHA3, PLEKHB2, PLEKHF2, PLIN2,
PLOD1, PLOD2, PLPP6, PLPPR4, PLXNA2, PLXND1, PMAIP1, PMP2, PNISR, PNO1, PNPLA6, PNRC1, PNRC2, POFUT1, POLE3, POLK, POLR3G, POLR3H, POM121, POM121C, PON2, POU2F1, PPFIA1, PPFIBP1, PPIF,
PPIL3, PPM1B, PPP1CB, PPP1R12A, PPP1R15B, PPP1R3D, PPP2R1B, PPP2R5A, PPP2R5C, PPP3CB, PPP3R1, PPP4R1, PPP4R3A, PPP6C, PPTC7, PRDX1, PRDX3, PRDX6, PREPL, PRKAA1, PRKAA2, PRKAB2, PRKACB, PRKAG1, PRKAG2,
PRKAR2A, PRKCB, PRKCD, PRKCSH, PRLR, PRNP, PROX1, PRPF39, PRR5L, PRTG, PRXL2A, PSAT1, PSD3, PSMD7, PSME4, PTBP3, PTDSS1, PTEN, PTGES, PTK2, PTP4A1, PTP4A2, PTPMT1, PTPN11, PTPN13,
PTPN3, PTPN4, PTTG1IP, PUDP, PURA, PURB, PWWP2A, PYGL, QKI, QNG1, RAB10, RAB11A, RAB11FIP1, RAB11FIP4, RAB18, RAB21, RAB31, RAB3IP, RAB5A, RAB5IF, RABGAP1, RABL3, RAC1, RAD23B, RAI14,
RALGDS, RALYL, RANBP6, RANBP9, RAP1A, RAP1B, RAP2C, RAPGEF2, RASAL2, RASEF, RASSF3, RB1, RBM12, RBM12B, RBM24, RBM26, RBM47, RBPJ, RC3H2, RCBTB1, RCN1, RCN2, RCOR1, RDH14, REEP3,
REEP4, REG1B, RELCH, REPIN1, RERE, RESF1, REST, RETREG3, RFK, RFWD3, RGS4, RHOB, RHOBTB3, RHOQ, RHOU, RICTOR, RIDA, RIGI, RIMOC1, RIOK3, RLF, RMDN3, RNASEH1, RNASEH2C, RND3,
RNF138, RNF141, RNF19A, RNF213, RNF34, RNF6, RNGTT, RNMT, RO60, ROCK1, RPGR, RPP14, RPRD1A, RPS6KB1, RPS6KC1, RRM2B, RSPRY1, RSRC2, RTF1, RTN1, RTN3, RUBCN, RUFY2, RUFY3, RYK,
S100PBP, S1PR2, SACS, SALL1, SAMD8, SAPCD2, SAR1A, SAR1B, SARNP, SATB1, SBDS, SBNO1, SC5D, SCAF11, SCAMP3, SCD, SCML2, SCYL2, SDE2, SEC16A, SEC22C, SEC24B, SEL1L, SELENOF, SELENOI,
SELENOP, SELENOT, SEM1, SEMA4D, SEMA6D, SEMA7A, SENP5, SENP7, SEPTIN10, SEPTIN11, SERBP1, SERINC1, SERP1, SERTAD2, SESN3, SET, SF3A1, SFPQ, SFRP1, SFT2D1, SFT2D3, SFXN1, SGCB, SGTA, SH3BP4,
SH3D19, SH3GLB1, SH3PXD2A, SH3PXD2B, SH3RF1, SHCBP1, SHFL, SHH, SHTN1, SIK1, SIM1, SIRAL2, SIRPA, SKAP2, SKI, SKP2, SLBP, SLC12A2, SLC16A6, SLC19A2, SLC1A1, SLC22A23, SLC23A2, SLC25A36, SLC25A37,
SLC2A13, SLC2A14, SLC2A3, SLC30A4, SLC30A7, SLC35B4, SLC35E2B, SLC35F5, SLC35G1, SLC36A4, SLC38A1, SLC38A2, SLC39A1, SLC39A10, SLC39A14, SLC39A6, SLC44A1, SLC44A2, SLC45A4, SLC4A7, SLC5A3, SLC6A1, SLC6A15, SLC71A1, SLC7A1,
SLC7A11, SLC7A5, SLC7A6, SLTM, SMAD1, SMAD4, SMAD5, SMARCA5, SMARCAD1, SMARCC1, SMC2, SMC4, SMG1, SMIM43, SMNDC1, SNN, SNX16, SNX27, SNX3, SNX5, SNX9, SOAT1, SOCS2, SOCS5, SOX4,
SOX5, SOX7, SP3, SPAG9, SPATA2, SPATS2, SPCS3, SPOCK2, SPRING1, SPRYD7, SPTBN1, SPTLC2, SRCAP, SRD5A1, SREBF2, SREK1, SREK1IP1, SRGAP1, SRP19, SRPK1, SRSF11, SRSF2, SRSF3, SRSF6, SSH2,
SSR3, SSX2IP, STARD4, STAT1, STAT3, STAU2, STK39, STK4, STMN1, STOM, STRBP, STX11, STX17, STX3, STX6, STXBP1, STYX, SUGP2, SULF1, SUPT16H, SUPT7L, SUSD6, SUZ12, SWAP70, SYNCRIP,
SYNJ2BP, SYT4, SZRD1, TAB2, TAB3, TACC2, TADA2B, TAF1, TAF11, TAF13, TAF2, TAF5, TAF9B, TANK, TAOK1, TARDBP, TASOR, TAX1BP1, TBC1D13, TBC1D20, TBCC, TBCCD1, TBL1XR1, TBL2, TCAF1,
TCF12, TCF4, TCF7L2, TENT5C, TET1, TET2, TET3, TEX261, TFAM, TFAP2A, TFG, TFRC, TGFB2, TGIF2-RAB5IF, THAP1, THAP5, THRA, THRAP3, THRB, THUMPD2, THUMPD3, TICAM2, TIMCC, TIMM17A, TJP2,
TLK1, TLK2, TLR4, TM4SF18, TMBIM1, TMC5, TMC7, TMCC1, TMED10, TMED5, TMED7, TMED7-TICAM2, TMEM106B, TMEM135, TMEM161B, TMEM164, TMEM168, TMEM170B, TMEM178B, TMEM184B, TMEM237, TMEM245, TMEM248, TMEM254, TMEM263,
TMEM268, TMEM33, TMEM39A, TMEM50A, TMEM50B, TMEM64, TMEM65, TMEM86A, TMEM87B, TMEM9, TMEM9B, TMOD3, TMPPE, TMTC3, TNFRSF10B, TNFRSF10D, TNFRSF11B, TNFRSF12A, TNFRSF21, TNKS, TNKS2, TNPO1, TNRC6A, TNRC6B, TNRC6C,
TNS1, TOB1, TOB2, TOMM20, TOMM6, TOP1, TOP2A, TP53INP1, TPD52, TPD52L1, TPM4, TPP1, TPRG1L, TRAF3, TRAK2, TRAPPC13, TRAPPC2, TRAPPC2B, TRAPPC4, TRIB1, TRIB2, TRIM14, TRIM24, TRIM33, TRIM37,
TRIM59, TRIM65, TRIM71, TRIR, TRPC1, TRPS1, TSC1, TSLIG3B, TSPAN5, TSPAN7, TSPAN9, TSPYL4, TTK, TUB, TUBGCP5, TUG1, TVP23C-CDRT4, TXLNA, TXLNG, TXNDC12, TXNDC15, TXNRD1, UACA, UBALD2, UBE2D1,
UBE2G1, UBE2G2, UBE2H, UBE2J1, UBE2K, UBE2QL1, UBE2W, UBE4A, UBE4B, UBFD1, UBN2, UBR3, UBR4, UBR7, UBTD2, UBXN4, UBXN7, UCK2, UFM1, UHRF2, ULK1, ULK2, UQCRB, UQCRFS1, URM1,
USB1, USF3, USP10, USP3, USP33, USP37, USP48, USP53, USP9X, UTP25, UTRN, VANGL2, VASH1, VCP, VCPIP1, VDAC1, VGLL3, VGLL4, VKORC1L1, VLDLR, VMA21, VOPP1, WAPL, WASHC4, WDCP,
WDFY3, WDR12, WDR26, WDR3, WDR37, WDR43, WDR47, WEE1, WIPF2, WNK1, WNT5A, WSB2, WWC2, WWTR1, XPO4, XPR1, YIPF4, YME1L1, YOD1, YTHDC2, YTHDF2, YTHDF3, YWHAB, YWHAE, YWHAG,
ZBTB10, ZBTB11, ZBTB16, ZBTB18, ZBTB20, ZBTB24, ZBTB38, ZBTB41, ZBTB44, ZBTB45, ZCCHC2, ZCCHC24, ZCCHC3, ZDHHC18, ZDHHC2, ZDHHC20, ZDHHC6, ZDHHC7, ZEB2, ZFC3H1, ZFHX3, ZFHX4, ZFP14, ZFP36L1, ZFP36L2,
ZFP91, ZFX, ZIC5, ZKSCAN1, ZMAT3, ZMPSTE24, ZMYM4, ZNF100, ZNF106, ZNF12, ZNF124, ZNF136, ZNF138, ZNF200, ZNF207, ZNF217, ZNF254, ZNF273, ZNF317, ZNF33A, ZNF37A, ZNF410, ZNF430, ZNF44, ZNF451,
ZNF462, ZNF502, ZNF516, ZNF521, ZNF592, ZNF618, ZNF652, ZNF664, ZNF680, ZNF704, ZNF708, ZNF710, ZNF714, ZNF721, ZNF724, ZNF805, ZNF91, ZNF92, ZNHIT6, ZSWIM6, ZYG11A, ZYG11B
